LHX8 (LIM homeobox 8)
Homo sapiens, ChEA3 tissue library, lung

Content: genes co-expressed with the factor in samples of this tissue

Co-expressed genes (300):
SLC17A1, SLC17A3, HCN2, PGD, HAO1, FXYD2, RP11-35N6.6, RTN4RL2, HAVCR1, GPX2, RSPO3, RP11-356M20.1, TSKU, CSGALNACT1, AKR1B10, BAAT, ARSL, AKR1C4, F13B, F7, SRC, GGT1, AKR1C3, HNF1A, CA12,
PLCD3, SERPINA6, GABRB3, USH1C, SGK2, C11orf86, TM4SF20, FGL1, HPD, TM4SF4, G6PD, SDSL, DNAJC22, HHIPL2, UGDH, SLC5A11, GLP2R, SCARB1, TMOD3, SLC16A4, BCO1, TRIM31, SLC23A1, GSR, CMIP,
FADS2B, ALDH3A1, DOK4, PDLIM5, GLDC, PPP2R2C, SLC7A5, MISP, CDH17, ATP2A2, SNORC, A1CF, SLC51B, RP11-407N17.3, CHST13, FA2H, ALX1, GCNT3, RHPN2, IL18, SEMA4G, CIDEC, SRXN1, RARB, ANXA4,
DACT2, NR1H4, PTGR1, KRT18, PECR, GLTPD2, TRIM16, RP11-496I2.5, AL135787.1, KCTD15, NHERF4, TDP2, IGFBP1, TRIM16L, F2, LGR4, INSL4, APOH, FYTTD1P1, HNF4A, AC007326.9, CYP24A1, PCDH10, EFNA2, OR1F1,
RP5-862P8.2, NQO1, NR0B1, HKDC1, PIGCP1, PAQR5, TKT, KRT8, RP11-959F10.6, PFKP, CDR2L, FBXO17, MMP24, RP11-241F15.9, UGT1A2P, ALPI, SMOC1, MAFK, CH17-296N19.1, AIFM2, HTR1D, C2orf72, CARD14, CPLX2, ANXA13,
AMIGO2, AR, NALF2, VTN, NPY5R, TLCD4, ABCB6, RP11-501C14.7, SLC3A2, NCAPD2P1, FSTL3, AGMO, PKDCC, SLC7A7, MCU, GOLGA8T, BLVRB, KAAG1, ATP8A2P1, CLDN2, TEKTIP1, TBX18, CPN1, GLI1, ACTN4,
HGD, CD99L2, DNMT3B, B4GALT4, FAM81A, RHOV, OR51E1, IGF1R, ENTPD2, PDZK1, RHOF, RAB15, ALDH1A1, TIMP4, OSGIN1, PTPN9, GABRA5, TNFRSF1A, DKK1, PHKA1, CST1, RP11-757O6.6, IGF2BP1, GRAMD1A, FOXO1B,
IQSEC2, ANKRD30A, KCNJ16, FGB, BIRC7, EEF1DP5, AC243734.1, PIR, FSCN2, ZIC5, PAK4, SLC45A4, WDR72, PRYP1, THSD4, CST2, IDH1, BCAN, MYO1E, BAIAP2L2, PON2, NECAB2, HOXA13, LPGAT1, EPB41L1,
MYO1A, WNT10B, GGT8P, NPY4R, UGT1A6, SPR, PRYP3, RP11-415I12.2, NPY4R2, PDE3A, CNNM1, B4GALNT1, SLC35F3, TRIM6, MAT1A, SEC11A, RAB10, ACBD5, RP11-69L16.6, CST4, SLC16A5, GPRC6A, PDZD8, RP11-432M8.8, HEXIM1,
IER5L, ERICH4, PCBD1, ZNF280A, OPN3, ARPP19, RCCD1, KIF12, RP11-736N17.11, NLN, AC005559.3, SERPINB11, SHTN1, RP1-85D24.1, HACD2, TMEM184A, KLHDC7A, SAMD11, DPY19L1, MAP2K6, KIAA0319, MFSD12, RP11-12D5.3, TM4SF5, BAMBI,
MID1, CRYBG2, RP11-146E13.5, IGSF11, MBTPS2, POLRMT, EPS8L3, AC114812.5, KRT8P19, LTBR, PAQR9, RUSC2, KIFC3, PRR15, KDELR1, SPDYE14, APLP1, MUC5B, PCDHA12, SYT13, TMEM92, TALDO1, SLC7A11, RDH12, CRTAP,
CPSF1P1, SIPA1L3, AEN, GJD3, HSPA9, GPI, TXNRD1, URI1, ASB9, SLC46A1, SLC35B4, EDAR, VN1R48P, JADE3, PIP, FRG1CP, SQSTM1, NIPA2, FAM131C, SARS2, DCDC2, CYB5B, PTPRJ, SMYD5, AAGAB
